# lateral mesoderm formation

Organism: Homo sapiens
Source: miEAA, miRPathDB GO Biological process mature

microRNAs (2):
- hsa-miR-139-3p
- hsa-miR-573
